# HT-1197

Organism: Homo sapiens
Source: Harmonizome dataset Sanger Dependency Map Cancer Cell Line Proteomics
Set type: cell line
Association: gene-cell line associations by differential expression of genes across cell lines
Measurement: protein expression by mass spectrometry

cell line derived from Bladder Carcinoma Tumour (Cell Model Passports, SIDM00676)

Higher abundance (100):
FDX1 MPV17 EDC3 FSTL1 DSC2 CAMKK2 ALB LOC105374691 LANCL2 ZNF512 BAZ1A MBOAT7 MGME1 SIL1 TSR1 DNAJC21 DNAAF10 FAM169A GGA2 NADK2 DSG2 WFS1 HOXB1 VAMP7 CHMP7
TBC1D15 PAFAH1B1 TRUB1 SAP30BP SLC25A1 VPS16 PKP2 HIC2 AGRN TMED9 MAGEA4 CYB5R1 ECM1 PTGES CD99 PLGRKT SUGT1 CTPS2 FYTTD1 HJURP ATP2B2 KRT79 FASTKD5 INF2 RAB6A
COL7A1 ACSL3 MAVS ALDH4A1 RBM34 EPHA1 STS PRDM15 GSE1 TTC4 DEGS1 CCNA2 CDK6 XPO5 TRBV7-6 UMPS SPTY2D1 RAB12 SLC16A1 DACH1 RARS2 GALNT2 CMSS1 TCF12 TMEM245
FDFT1 FBN2 BTAF1 EIF4G2 CD276 GOLGA2 GINS2 ABCG2 ENDOD1 CCSER2 COL4A1 XPO7 KIAA2013 KRT74 SIKE1 GJA5 BPNT1 TTN FBN1 ARFGAP1 RRBP1 WSCD1 ITSN2 CST3 FAM50A

Lower abundance (99):
ZNF598 NCBP2 ZNF787 PRDX6 TRC-GCA13-1 PAFAH1B3 AIP EIF3E FARSA ACTR1A VRK1 EDC4 YWHAG EIF3F LARP7 MKRN2 PABPC1 RPSA VBP1 RTCB CSE1L DESI1 ARPC4 CFL1 FNBP4
LOC105374685 NUTF2 FARSB GAPDH NANS ADNP PPP4R1 PPP2R1A GFPT1 PGAM1 MAPRE1 RPS21 CAPNS1 F5 YWHAB VPS35 TUBB UBA1 ERO1B OLA1 EIF3B EIF2S1 COQ8B BZW2 DTYMK
CCT6B YWHAE RPS26 LOC100418640 LARP4 PGK1 UBE2H RPS20 COPB2 PAFAH1B2 SMS NDUFAF7 CLTA DNAJC9 STRAP PRRC2C TNXB SNX3 RPL5 G3BP1 STIP1 PTGES3 CACYBP TUBA4B GSPT1
TSLIG3A USP5 ANAPC7 ANXA7 EIF2S2 COPA ARPC5 ARPC3 EIF3I LUC7L2 LOC100507393 MDH1 TPI1 ALDOA SRP54 COPZ1 PPIA YBX1 EIF5A FCHSD2 KLC2 CPNE3 UPF1 CAPRIN1

Link: https://cellmodelpassports.sanger.ac.uk/passports/SIDM00676
